Transcription factor: ZNF382 (zinc finger protein 382)
Species: Homo sapiens
Database: ChEA3 tissue library, lung
Content: genes co-expressed with the factor in samples of this tissue

Co-expressed genes (300):
TCF23, ZNF556, TRIM73, KCNV1, NANOG, EFCAB12, PEX26, SLC28A2, GSTO2, ZNF383, GPR137C, GABPB2, ZNF793, HINFP, HEMK1, ZNF8, SLC35E3, CA5A, MCF2L2, C4orf36, RPS6KA5, ZNF788P, SLC24A4, ZNF891, ZNF765,
NUGGC, PIGL, FBXO48, MMS22L, KIF6, TAF8, ZNF844, MGAT4C, TCEANC2, A1BG, CHAF1B, XKR5, FAM221A, AP1M1, ZNF665, FRRS1L, MTO1, MRPS17P1, ADCY2, CYB5R5, RP11-10O17.1, CATSPERG, RNFT2, ZNF506, NIBAN3,
SCAND2P, ZNF562, C3orf70, ANKRD30B, RP11-307A17.2, ZNF850, KIR3DX1, NPFFR1, NOS1, ZKSCAN3, C15orf40, KCNB1, ZNF445, TSPAN10, METTL21A, CFAP92, ZNF667, ASPA, YIPF4, CCDC122, CEP43, HSD17B2, DNAL1, PCDHA4, RP11-192H23.4,
MYLK3, DISP2, WTIP, RP1L1, EYS, CRYBB2P1, INO80C, RGMA, ZNF519, MED9, TMEM266, XKR4, TBC1D32, YWHAQP5, TPTE2P2, ASB3, RP1-76C18.1, ZBTB8B, RP11-308D16.2, ACOT11, DACT3, RDH16, ZNF713, TYRO3, OPRM1,
SHISA9, LRRTM4, DPY19L2P2, RAD51D, ANKLE1, NKAP, PKD1L2, MROH7, TMEM130, MTRFR, L2HGDH, GADL1, UNC80, TTC7B, RASGRP3, NOX5, TCTN1, ABRAXAS1, OR7D2, KLHL33, AL023806.1, ARSG, RPLP0P2, AC008132.13, ALG11,
PGM5P2, RP5-1000K24.2, RP11-153M7.3, GSG1, CTC-281F24.3, CCDC30, OPRD1, RP11-74M13.4, TMEM182, HERC2P8, C5AR2, GYG2P1, HTN1, FLG2, ZC3H11D, ZNF471, MYO15A, KIAA2012, LDHAL6CP, LRRC57, ATXN3, HERC2P5, ST8SIA1, CYSLTR1, LIPG,
TMEM212, FAM228B, ERVW-1, HELB, ZNF426, ORAI2, CFAP97D1, UTS2B, OR4A14P, REXO1L1P, LCLAT1, PDE6A, XKR9, XPNPEP3, ADAMTSL3, SULT1B1, GLIPR1L2, IGHVII-30-43, CCDC125, SHC4, SLC38A9, EFCAB3, CHST12, LINC02898, ZNF670-ZNF695,
AC008072.1, RASEF, ZSCAN30, KCNMB1, SFXN2, GNRHR2, ZNF99, ZNF785, ZNF835, CHRNB4, ACSM2A, DUX4L26, C4BPB, RP11-402K9.1, MAB21L3, CES3, OPHN1, CFAP54, RILPL2, ASTN2, POTEC, DRC8, GPALPP1, ATP10B, BBS5,
CFAP69, ORC4, CCDC169, SPIB, SPATA31C1, ZNF674, RP11-536C10.3, ABCA9, HTRA4, HAMP, FGF13, PARP15, KPNA5, ZNF493, APOL4, TMEM192, EPPIN, CYP3A5, UGT8, TOGARAM2, FAM47E, KIAA1328, SLC1A6, TBC1D8B, PDE12,
SLC15A1, CT476828.20, CYB5R4, PLA2G4D, ACSF3, SSBP2, TVP23A, C12orf60, SCART1, RP11-646I6.3, NEGR1, FEM1A, HYKK, AP002962.1, ZNF273, FBXO15, CECR7, SLC22A25, GTF2IP13, TMEM45A, RP11-286N22.8, SPATA6L, BLOC1S6, ZNF19, GOLGA8R,
NME7, SPINK9, CT476828.21, CT476828.5, MIPOL1, SLCO1A2, ATP9B, RP11-526A4.1, TCAF2, NXNL2, STK33, IGFL4, SPP2, SCLY, SKINT1L, FTO, WDPCP, GALR1, DUX4L19, ZNF766, RP11-586D19.1, ZNF200, PACRGL, RP11-566K19.12, CLN5,
PATE4, ZNF527, ZNF225, SRD5A1, CYP46A1, FSIP2, REDIC1, NMNAT1, DDX25, HHLA1, CCDC90B, SLC13A5, SERPINA10, ANKRD20A3P, C2CD3, LYRM7, GK5, FAM241A, CACNG8, MYORG, EFCAB6, INTU, CYB561A3, SEPTIN14, ANKRD20A8P
